Organism: Sus scrofa
Source: Gene Ontology annotations
Aspect: biological process
Evidence codes: IEA electronic annotation

Genes annotated directly (2):
- GGCX (gamma-glutamyl carboxylase): involved in, IEA
- PNKD (PNKD metallo-beta-lactamase domain containing): involved in, IEA

GO term: negative regulation of neurotransmitter secretion
Any process that stops, prevents, or reduces the frequency, rate or extent of the regulated release of a neurotransmitter.
Identifier: GO:0046929
Synonyms: down regulation of neurotransmitter secretion; down-regulation of neurotransmitter secretion; downregulation of neurotransmitter secretion
Parent terms: is a regulation of neurotransmitter secretion; is a negative regulation of neurotransmitter transport; is a negative regulation of secretion by cell
Regulates: negatively regulates neurotransmitter secretion
